Organism: Sus scrofa
Source: Gene Ontology annotations
Aspect: cellular component
Evidence codes: ISS sequence or structural similarity

Genes annotated directly (1):
- C3 (complement C3): part of, ISS

GO term: classical-complement-pathway C3/C5 convertase complex
A heterodimeric protein complex that catalyzes the cleavage of complement components C3 and C5, and acts in the classical pathway of complement activation; consists of one monomer of C2a and one monomer of C4b; C2a is the catalytic subunit, but cannot catalyze cleavage alone.
Identifier: GO:0005601
Parent terms: is a extracellular protein-containing complex; is a catalytic complex
